Organism: Homo sapiens
Source: DisGeNET, all sources
Class: Neoplastic Process

Score below 0.1, mostly text-mined (12):
ACTB, KRIT1, CD34, ESR1, KRT7, MME, MYO1B, NOTCH2, PDGFRB, PGR, PTHLH, SDHB

Disease: Angiomyoma
UMLS: C0206653
